Compound: nadolol
Species: Homo sapiens
Database: DSigDB
Evidence: approved drug, ChEMBL activity

Targets (2):
- ADRB1 (adrenoceptor beta 1)
- ADRB2 (adrenoceptor beta 2)
